Organism: Gallus gallus
Source: Gene Ontology annotations
Aspect: molecular function
Evidence codes: IBA biological aspect of ancestor; IEA electronic annotation; ISS sequence or structural similarity

Genes annotated directly (1):
- NADSYN1 (NAD synthetase 1): enables, IEA; IBA; ISS

GO term: NAD+ synthase (glutamine-hydrolyzing) activity
Catalysis of the reaction: deamido-NAD+ + L-glutamine + ATP + H2O = L-glutamate + AMP + diphosphate + NAD+ + H+.
Identifier: GO:0003952
Synonyms: NAD synthase (glutamine-hydrolyzing) activity
Parent terms: is a carbon-nitrogen ligase activity, with glutamine as amido-N-donor
